Sleep Deprivation
Homo sapiens, Rat Genome Database disease ontology annotations

The state of being deprived of sleep under experimental conditions, due to life events, or from a wide variety of pathophysiologic causes such as medication effect, chronic illness, psychiatric illness, or sleep disorder.

Identifier: DOID:9007980
Synonyms: Insufficient Sleep Syndrome; Insufficient Sleep Syndromes; REM Sleep Deprivation; REM Sleep Deprivations; Sleep Deprivations; Sleep Fragmentation
Parent terms: is a Dyssomnias
Evidence codes: EXP inferred from experiment; ISO sequence orthology

Genes annotated directly (21):
- BACE1 (beta-secretase 1): ISO PMID:28455102
- BDNF (brain derived neurotrophic factor): treatment, ISO PMID:25450575
- CRH (corticotropin releasing hormone): ISO PMID:16210372
- CST3 (cystatin C): ISO PMID:17027151
- CTSH (cathepsin H): ISO PMID:17027151
- CTTN (cortactin): ISO PMID:16533564
- DLAT (dihydrolipoamide S-acetyltransferase): ISO PMID:16923172
- DRD1 (dopamine receptor D1): ISO PMID:25433096
- EEF2 (eukaryotic translation elongation factor 2): ISO PMID:22917528
- GRIN2B (glutamate ionotropic receptor NMDA type subunit 2B): ISO PMID:20237303
- GSR (glutathione-disulfide reductase): ISO PMID:21621560
- JPH3 (junctophilin 3): ISO PMID:18077435
- MAP2K4 (mitogen-activated protein kinase kinase 4): ISO PMID:23859770
- MIR223 (microRNA 223): ISO PMID:30225174
- NAMPT (nicotinamide phosphoribosyltransferase): ISO PMID:28860003
- NGB (neuroglobin): ISO PMID:23262504
- NPY (neuropeptide Y): ISO PMID:16210372
- NRGN (neurogranin): ISO PMID:7583240
- POMC (proopiomelanocortin): ISO PMID:16210372
- PTGS1 (prostaglandin-endoperoxide synthase 1): EXP from CTD PMID:16343605
- PTGS2 (prostaglandin-endoperoxide synthase 2): ISO PMID:18077435
